focal dermal hypoplasia
Homo sapiens, DISEASES (Jensen lab), knowledge channel; confidence from 1 to 5

A syndrome characterized at birth by streaks of very thin skin (dermal hypoplasia), cutis aplasia, and telangiectases, and has material basis in heterozygous mutation in the PORCN gene on chromosome Xp11.23.

Identifier: DOID:2120
Synonyms: DHOF; FDH; focal dermal hypoplasias; FODH; Goltz's syndrome; Goltz-Gorlin syndrome
Parent terms: is a X-linked dominant disease; is a dysostosis; is a ectodermal dysplasia

Genes annotated directly (1):
- PORCN (porcupine O-acyltransferase): confidence 5, MedlinePlus
